Transcription factor: BBX (BBX high mobility group box domain containing)
Species: Homo sapiens
Database: ChEA3 tissue library, fibroblast
Content: genes co-expressed with the factor in samples of this tissue

Co-expressed genes (300):
TUT7, RP4-803A2.2, OR4C5, CHCHD4P4, RP11-178C3.6, RP11-107P7.6, CTD-3018O17.5, FAAH2, CEP162, RPL37P25, RP11-524O24.2, ALG1L10P, GTF2IRD1P1, LRGUK, RP11-210N13.1, SLC16A7, ZNF518A, RP11-40C6.2, POLH, ARL4AP2, RP11-668G10.2, GOLGB1, ABCD3, LRRC58, PABPC1L,
MKNK1, CSPG4P12, REP15, AC140076.1, RP11-262M14.2, MED13, OR52V1P, SUCO, SEPTIN1, RP1-99E18.2, AL355480.4, AGO3, BRWD3, SSUH2, SLCO6A1, USP33, RP11-367H5.8, RALGAPA1, NSD3, VPS13D, ZNF211, PHF3, ATM, PPP3CC, CFAP144P1,
CEP120, PPFIA1, AMZ2P2, PHF20L1, MTND5P15, TAOK1, DST, TMLHE, ANKRD17, CEPT1, MIA3, AFF4, LNPEP, AGER, RANBP2, XIAP, ZBTB9, KMT2C, AC009120.3, WDFY3, DDX6, CEP350, RSF1, BIRC6, LARP1B,
NEMF, PPHLN1, UBR5, ACAP2, MYCBP2, KMT2A, NF1, RLIM, AKAP11, RIF1, PTPRQ, HELZ, PKN2, RIDA, SMCHD1, TDP1, TUT4, TARS1, ASH1L, ZDBF2, RLF, B3GALNT2, GPR143, AHI1, SECISBP2L,
CEP85L, MGA, NRIP1, JMY, TASOR2, CTD-2060C23.1, ERBIN, AP000769.1, RPL7L1P4, HYKK, EMSY, BDP1, BOD1L1, ZC3H11A, AC008074.1, ZC3H6, LNPK, ZNF91, TNPO1, CCDC66, ANKHD1, APPBP2, AMOTL1, UBR3, BRAF,
SRSF8, DDC, CHD6, BLTP1, SLF2, TPR, APC, RC3H2, HECTD1, ARF4P2, CLASP2, HERC1, ESF1, RNF169, GPAA1P2, DMXL1, NUFIP2, DICER1, TRMT10A, RORA, CLTC, CHD9, PANK3, FRYL, HMGB1P3,
MTRNR2L10, PHC3, GOLGA4, PDE4D, TET2, ARHGAP5, RHOBTB3, MAGI2, BCLAF1, BPTF, SMIM11B, PNMA2, RALGAPB, CHM, KAT6A, HNRNPDLP2, OR7E2P, SF3B1, RBM39, CPSF2, PTAR1, BTAF1, TRBV12-4, PRKD3, FAM133B,
CAMSAP2, NCOA1, SMC5, RP11-824M15.3, DYNC2H1, NCOA3, SLC12A2, DLG1, CDK12, VPS13B, BAZ2B, ZYG11B, SETX, UBE3A, TRIP12, CRYBG3, TRPS1, SPRED1, APPL1, BRD10, RAB11FIP2, VPS13C, TMOD3, NCOA7, ZNF675,
REST, ZHX1, ZBED6, TMED8, KLHL20, U2SURP, ZBTB37, SPG11, DDX17, UNC13B, YWHABP1, TMEM171, GAPVD1, ZFHX4, CTD-2290C23.2, ATG10, CHD1, STRN, SPIRE1, TTC3, BRWD1, PHKG1, MAN1A2, HYCC2, LPP,
CPEB3, PPIG, SPTBN1, AKAP9, XRN1, CANX, MATR3, CDR1, ARHGEF12, EGLN1, CREBRF, TCF4, NIPBL, NBAS, TTLL6, ARFGEF2, MIB1, PPP4R2, EIF4G3, PCM1, ATG2B, RPL7L1P12, YTHDC1, RP11-441M10.1, ZBTB38,
CD2AP, PPM1L, PIK3C2A, RPS6P20, CFAP210, SIGLEC9, LARP1BP1, TMEM221, KPNA6, AGFG1, THAP12P9, SACS, ZSWIM6, PPP1R13B, SYNE1, INPP4B, TAF7L, KLHL11, NBEAL1, FBXL20, SCAI, ZMYM4, SMCO1, SUZ12, DYNC1H1,
SP100, MKLN1, SYCP2, TMEM65, ATP13A3, RB1CC1, SLC7A9, TRIM16L, UTRN, ARFGEF1, ITCH, CAND1, SBF2, OGA, MON2, EIF5P1, ARAP2, ZFR, ZNF780B, HMGB1P45, ITPR1, MYO1B, IL1A, CIPC, ZDHHC21
